glucosylceramide catabolic process
Rattus norvegicus, Gene Ontology annotations

The chemical reactions and pathways resulting in the breakdown of glucosylceramides, any compound formed by the replacement of the glycosidic hydroxyl group of a cyclic form of glucose by a ceramide group.

Identifier: GO:0006680
Synonyms: glucosylceramide breakdown; glucosylceramide catabolism; glucosylceramide degradation
Parent terms: is a glucosylceramide metabolic process; is a glycosylceramide catabolic process
Aspect: biological process
Evidence codes: IBA biological aspect of ancestor; IEA electronic annotation; ISO sequence orthology; ISS sequence or structural similarity

Genes annotated directly (3):
- Gba1 (glucosylceramidase beta 1): involved in, IBA; IEA; ISO
- Gba2 (glucosylceramidase beta 2): involved in, IEA; ISS; ISO
- Gba3 (glucosylceramidase beta 3): involved in, ISO

Shown not to apply (1):
- Gba3 : involved in, ISO
